Organism: Mus musculus
Source: Alliance of Genome Resources disease annotations
Evidence codes: IEA electronic annotation

Associated genes (2):
- Cd55 (CD55 molecule, decay accelerating factor for complement): implicated via orthology, IEA based on CD55 (Hsa)
- Cd55b (CD55 molecule, decay accelerating factor for complement B): implicated via orthology, IEA based on CD55 (Hsa)

Disease: protein-losing enteropathy
Pathological conditions in the INTESTINES that are characterized by the gastrointestinal loss of serum proteins, including SERUM ALBUMIN; IMMUNOGLOBULINS; and at times LYMPHOCYTES. Severe condition can result in HYPOGAMMAGLOBULINEMIA or LYMPHOPENIA. Protein-losing enteropathies are associated with a number of diseases including INTESTINAL LYMPHANGIECTASIS; WHIPPLE'S DISEASE; and NEOPLASMS of the SMALL INTESTINE.
Identifier: DOID:10611
Synonyms: CD55-RELATED CONDITION; CHAPLE; COMPLEMENT HYPERACTIVATION, ANGIOPATHIC THROMBOSIS, AND PROTEIN-LOSING ENTEROPATHY; COMPLEMENT HYPERACTIVATION-ANGIOPATHIC THROMBOSIS-PROTEIN-LOSING ENTEROPATHY SYNDROME; Exudative Enteropathies; Exudative Enteropathy
Parent terms: is a intestinal disease
